# Elf4 (E74 like ETS transcription factor 4)

Organism: Mus musculus
Source: DoRothEA, low-confidence levels D and E
Confidence scale: A (highest, curated) to E (lowest, predicted from motifs or co-expression)

Confidence E, negative mode of regulation (2):
- Mmp9 (matrix metallopeptidase 9)
- Trp53 (transformation related protein 53)

Confidence E, positive mode of regulation (982):
1700028K03Rik, Aamp, Aatf, Abhd17c, Abi3, Abl2, Abr, Abracl, Acat1, Acot10, Acot9, Actg1, Actn1, Actn4, Acvr1b, Acvrl1, Ada, Adam15, Adam17, Adam33, Adam8, Adamts2, Adcy3, Adcy7, Adgre5,
Agl, Aig1, Ak3, Akap10, Anapc13, Anapc16, Ankib1, Ankmy1, Ankrd42, Ankrd49, Anks1, Anpep, Anxa1, Anxa11, Anxa2, Anxa5, Ap1m1, Apex2, Aph1a, Apol10a, Apol10b, Apol11a, Apol11b, Apol9a, Apol9b,
Appl2, Arb2a, Arel1, Arf3, Arf6, Arfip1, Arhgap1, Arhgap12, Arhgap17, Arhgap23, Arhgap27, Arhgap30, Arhgdia, Arhgdib, Arhgef15, Arhgef2, Arid3b, Arpc1a, Arpc1b, Arpc2, Arpc3, Arpc5, Ascc2, Asphd2, Aspscr1,
Atg4c, Atp11c, Atp5f1a, Atp7a, Atp8b2, Atpaf1, Aurka, B2m, B3gnt5, B4galt1, Bace2, Bahd1, Bak1, Basp1, Batf, Baz1a, BC048403, Bcat2, Bckdhb, Bcl10, Bcl3, Bex3, Bin3, Bloc1s6, Bmal2,
Bod1l, C3, Cabp4, Calhm2, Capg, Capza1, Capza1b, Card10, Carhsp1, Casp1, Casp12, Casp2, Casp3, Casp7, Casp8, Castor1, Ccdc61, Ccdc73, Ccr7, Ccrl2, Cct2, Cd44, Cd74, Cd93, Cd99l2,
Cdc42ep1, Cdc42ep5, Cdc42se1, Cdca4, Cdk13, Cdk17, Celf2, Cemip2, Cenpq, Cep170b, Cers2, Cfap298, Cfap45, Cfap57, Cfap68, Cgas, Chchd2, Chmp4b, Chst11, Chst2, Ciao1, Cish, Clcf1, Clic1, Clint1,
Clip2, Cln3, Clstn3, Cmip, Cmtm3, Cmtm7, Cndp2, Cnot12, Cntrob, Coa4, Coasy, Cog3, Col6a3, Colgalt1, Coq3, Coro1c, Coro2a, Cotl1, Cpeb4, Cpne5, Cpsf7, Crabp1, Crb1, Crb3, Cript,
Cryab, Crybg1, Csf1, Csf2rb, Csf2rb2, Csnk1g1, Csnk1g3, Cstf1, Cthrc1, Ctnnd1, Ctss, Cttnbp2nl, Cutc, Cwc25, Cxcl16, Cyb561d2, Cyb5r4, Cyba, Cybc1, Cyp1b1, Cyth1, Cyth4, Dab2, Dbr1, Dcaf12,
Dcaf7, Dchs1, Ddit3, Ddost, Ddx50, Decr2, Dennd1c, Dennd5a, Dgka, Dhx37, Dhx8, Diaph1, Dnai1, Dnajb14, Dnajb9, Dnajc14, Dnajc2, Dnm2, Dnmt1, Doc2b, Dock2, Dock4, Dock6, Dok1, Dok2,
Dok4, Dot1l, Dph2, Dpp8, Dpp9, Dram1, Dusp7, Eaf1, Ebna1bp2, Echs1, Edem3, Efhd2, Efnb1, Efnb2, Eftud2, Ehd4, Eif2a, Eif2ak1, Eif2ak3, Eif3c, Eif3i, Eif4e2, Elfn1, Elk3, Elmod2,
Elovl1, Elp3, Emilin2, Eml3, Emp1, Emp3, Entpd7, Epha2, Erf, Erfe, Erg, Ergic3, Eri1, Ern1, Erp44, Etfrf1, Ets2, Etv6, Exosc4, Ezh2, F11r, F2rl1, Fa2h, Fam219a, Fam32a,
Fam78a, Fam89a, Fblim1, Fdx2, Fermt3, Fgd5, Fgr, Fibp, Fkbp11, Fli1, Flii, Flt4, Fmn1, Fmnl1, Fosl2, Foxl1, Frg1, Frmd8, Fsaf1, Fscn1, Fsd2, Fut4, Gab3, Galnt6, Gar1,
Gatad2a, Gch1, Gcnt1, Gcsam, Gcsh, Gfpt2, Gimap6, Gimap8, Glrx, Glyctk, Gmfg, Gmip, Gmpr2, Gna15, Gnai2, Gnl1, Gnpat, Gpatch8, Gpd2, Gpr68, Gprc5a, Gpsm3, Grin2d, Grwd1, Gstp1,
Gstp2, Gtf2a2, Gtf2f1, Gtf2f2, Gtf3a, Gtpbp2, Gtpbp4, H2-Ea, H2-Q5, H2-T13, H3f3b, Hars2, Haus8, Hck, Hcls1, Hdac7, Heatr6, Heg1, Helz2, Hibadh, Hmga1, Hmga1b, Hmox1, Hnrnpa0, Hnrnpd,
Hnrnpk, Hpf1, Hps1, Hrh1, Hspbp1, Hyal5, Icam1, Icam5, Idnk, Ifi208, Ifi213, Ifi214, Ifitm1, Ifitm2, Ifitm3, Ifitm6, Ifitm7, Ifnar2, Iftap, Igf1r, Igf2bp2, Ikbke, Ikzf1, Il10rb, Il15ra,
Il17ra, Il18bp, Il1r1, Il4ra, Il6ra, Ilf3, Impdh1, Inf2, Ino80, Inpp5d, Invs, Irak3, Irf1, Irf4, Irf8, Isg20, Ist1, Itga5, Itgb2, Itgb3, Itgb4, Itgb6, Itpr3, Jak3, Jkamp,
Jkampl, Jmjd8, Josd1, Josd2, Jrk, Kank1, Kat5, Kcnk1, Kcnk15, Kcnk6, Kcnn4, Kctd5, Kdf1, Kdm2a, Kif21b, Kirrel1, Klf16, Klf7, Klhl18, Klhl2, Klhl32, Knop1, Kras, Krit1, Ksr1,
L3hypdh, Lactb, Lair1, Laptm5, Lasp1, Lcmt2, Lcp2, Leprotl1, Lgals3, Lhfpl2, Lilra5, Lilra6, Lim2, Limd2, Limk1, Limk2, Lmna, Lmo2, Lnp1, Lpar5, Lpcat1, Lpcat4, Lrrc32, Lrrc43, Lrrfip1,
Lrrk1, Ltbr, Luzp1, Ly75, Lyn, Lypla2, Lysmd4, Lzts1, Mall, Man2b2, Manbal, Map1a, Map3k14, Map3k3, Map3k7, Map3k8, Map4k4, Mapk3, Mapkapk2, Mapt, Mark2, Mcm6, Mctp1, Mcub, Mdh2,
Med8, Meis1, Meis2, Meis3, Metrnl, Mettl6, Mex3d, Mfhas1, Mfng, Mical1, Midn, Mief1, Mill1, Mill2, Milr1, Mlkl, Mmp14, Mmp2, Mmut, Mnt, Mocos, Mon1b, Mon2, Mpzl1, Mre11a,
Mrm1, Mrpl18, Mrpl46, Mrtfa, Msc, Msl3, Msn, Msr1, Mta2, Mthfd1l, Mthfr, Mtif3, Mtx3, Mvp, Myadm, Myd88, Myo18a, Myo1e, Myo1g, Myo9b, Naa40, Nadk, Nbeal2, Nbl1, Ncbp2,
Nceh1, Ncf2, Ncf4, Nckap1l, Ndst2, Ndufa8, Ndufc1, Necap2, Nectin2, Nedd8, Nfkb1, Nfkbie, Niban2, Nipsnap2, Nkiras2, Nlrc5, Nlrp1a, Nlrp1b, Nol12, Nol4l, Notch1, Notch3, Npc1, Npc2, Nprl2,
Nras, Nrp2, Nsfl1c, Nsmce1, Nuak2, Nudt2, Nup50, Nup50l, Nup93, Oasl1, Orai2, Osbpl3, Oscar, Ostf1, Otub1, P2ry6, P4ha3, Pafah1b2, Pah, Pak1, Papss2, Patl1, Pbp2, Pbx4, Pcbp1,
Pcdh1, Pcnx3, Pde12, Pdia4, Pdlim1, Pecam1, Pfdn6, Pheta2, Phf11a, Phf11b, Phf11c, Phf11d, Phkg2, Phlda2, Phrf1, Phyh, Pigc, Pigf, Pigo, Pigp, Pik3c2b, Pik3cd, Pik3r5, Pim3, Pira2,
Pirb, Pitpnm1, Pkn3, Plaat1, Plaur, Plcb3, Pld2, Plec, Plek, Plekha7, Plekhb2, Plekhg1, Plekhg2, Plekhm2, Plekho2, Plk2, Plk3, Plp2, Plpp2, Plxnd1, Pml, Pmm2, Pnisr, Pnp, Pnp2,
Pofut4, Pold4, Polr2f, Por, Pparg, Ppib, Ppil2, Ppp1r18, Ppp1r21, Ppp1r3c, Ppp1r9b, Ppp2r2c, Ppp4c, Ppp6r1, Prdx3, Prdx5, Prkcd, Prkd2, Prkx, Prmt2ip, Prob1, Procr, Prr23a1, Prr23a2, Prr23a3,
Prr23a4, Prrx2, Psca, Psd4, Psen1, Psmb1, Psmb8, Psmc6, Psmd14, Psmf1, Ptafr, Ptar1, Ptbp1, Ptbp3, Ptk2b, Ptpn1, Ptpn6, Ptpre, Pwp2, Pxdc1, Pxdn, Pxn, Pycard, Qng1, Rab11fip2,
Rab11fip5, Rab20, Rab27a, Rab2a, Rab31, Rab33a, Rab35, Rab43, Rab5c, Rab8a, Rad51d, Rap1b, Rap2b, Rapgef1, Rara, Rasa3, Rasgrp4, Raver1, Rbm34, Rbms1, Rela, Relt, Rflna, Rgs10, Rgs19,
Rhbdd2, Rhbdf2, Rhoc, Rhof, Rhog, Rhot2, Rin1, Rin3, Ripk3, Ripor1, Ripor2, Rnf121, Rnf19b, Rnf6, Romo1, Rpf1, Rph3al, Rpl31, Rps14, Rps5, Rps6ka1, Rrbp1, Rreb1, Rrp12, Rtf2,
Rtp2, Runx3, S100a11, S100a16, S100a3, S1pr2, Samd4b, Sart1, Sash3, Sbno2, Scamp2, Scarf1, Scoc, Sdcbp2, Sdhaf2, Sec24c, Sec31a, Sel1l3, Selenos, Sema3f, Sema6b, Sema7a, Serpinb1a, Serpinb1b, Serpinb1c,
Serpinb8, Serping1, Serpinh1, Setd4, Sf3a1, Sfxn3, Sgsh, Sh2b3, Sh2d3c, Sh3bgrl3, Sh3bp1, Sh3bp2, Sh3gl1, Sh3pxd2b, Sh3rf3, Sh3tc1, Shc1, Shisa5, Shkbp1, Sipa1l2, Sirpa, Sirpb1a, Sirpb1b, Sirpb1c, Slc10a7,
Slc12a7, Slc16a3, Slc1a5, Slc20a1, Slc25a1, Slc25a14, Slc25a17, Slc25a23, Slc25a46, Slc2a4, Slc2a6, Slc35a2, Slc35f2, Slc37a1, Slc39a9, Slc50a1, Slc6a6, Slc7a1, Slc8b1, Slc9a1, Slc9b2, Slco3a1, Slfn5, Slu7, Smad3,
Smagp, Smox, Snai1, Snx20, Spam1, Spata2, Spen, Spg21, Sphk1, Spi1, Spn, Spns2, Src, Srebf1, Srsf9, Ssh1, St3gal5, Stat5a, Stat6, Stil, Sting1, Stk10, Stmp1, Stx11, Stxbp2,
Sub1, Suclg1, Suds3, Sulf2, Supt16, Susd6, Swap70, Synrg, Szt2, Tada3, Taf1, Taf1a, Tagln2, Tal1, Tap1, Tap2, Tbc1d2, Tbc1d25, Tbk1, Tbx22, Tceal1, Tcf3, Tcirg1, Tcp1, Tecpr1,
Tecr, Tep1, Tes, Tet3, Tfg, Tfip11, Tfr2, Tgfb1, Tgfbi, Ticam1, Tigd4, Timp1, Tjp2, Tlcd3a, Tle3, Tlnrd1, Tmbim1, Tmc6, Tmem127, Tmem154, Tmem186, Tmem217, Tmem234, Tmem243, Tmem250,
Tmem255b, Tmem256, Tmem33, Tmem41b, Tmsb10, Tnfaip2, Tnfrsf1a, Tnfrsf1b, Tomm40, Tomm70a, Tor4a, Tpbg, Tpm4, Traf4, Trafd1, Tram2, Trappc1, Trib3, Trim11, Trim25, Trim38, Trim47, Trim8, Triobp, Trp53i11,
Trpd52l3, Trpm6, Trpv2, Tspan14, Ttc14, Ttc23l, Ttc7, Ttf1, Ttpal, Ttyh3, Tubb6, Txn2, Tymp, Tyrobp, Ubap2l, Ube2v2, Ublcp1, Ubn1, Ubr4, Uck1, Ufc1, Umad1, Unc5b, Unc5d, Unc93b1,
Upp1, Usp11, Usp36, Vamp8, Vasn, Vasp, Vav1, Vav2, Vdr, Vps13b, Vps18, Vps37c, Vps51, Vps53, Vsir, Wdfy2, Wdr1, Wdr46, Wdr83, Wdr83os, Wwox, Wwp2, Xkr6, Xpnpep1, Ythdf1,
Zbtb24, Zbtb37, Zbtb41, Zdhhc5, Zfand3, Zfp160, Zfp169, Zfp180, Zfp277, Zfp384, Zfp385a, Zfp420, Zfp458, Zfp459, Zfp469, Zfp598, Zfp62, Zfp712, Zfp729a, Zfp729b, Zfp748, Zfp759, Zfp92, Zfp974, Zfy1,
Zfy2, Zkscan6, Zmynd12, Znfx1, Zscan21, Zswim9, Zyx
